Gene list: Retrosplenial area, ventral part, layer 5
Species: Mus musculus (genes given as human orthologs)
Database: Harmonizome dataset Allen Brain Atlas Adult Mouse Brain Tissue Gene Expression Profiles
Set type: tissue
Association: gene-tissue associations by differential expression of gene across tissues
Measurement: gene expression by in situ hybridization

High expression (484):
DDIAS, OR4N5, PLEKHH2, NUDT17, ZYG11A, NSL1, ALOX12B, LOC100129924, SATB1, OTC, GZMH, NAT8, SHISA5, C11orf68, CYP2C8, GPAT3, NAF1, TEX30, OPN1LW, ABHD17A, COX18, TRIM32, CDH1, PYGM, EPG5,
LOC101928761, ABCD2, ATAD2, HS6ST3, PPWD1, BTN2A2, ANKRD29, FYB2, SLC66A1, TMEM200A, CASQ1, LIMS2, PI15, KLHL31, WDR25, SOX13, AMBN, CHN1, CARS1, CYB5R4, OPLAH, PPIL1, INO80D, OR1D2, SPATA31F1,
FAM227B, PCDHGA6, ZNF175, CD36, STRBP, ALAS2, CLEC5A, IKZF2, KLHL27, CLCN2, RAB33A, SLC41A2, DAB2, C11orf65, SCNN1A, TINAG, SEPTIN1, TKTL2, KBTBD4, SNAI3, RALGPS1, NCEH1, RAB39B, CDS1, CD3G,
BSDC1, PLPP7, DMRTB1, ZIC5, MYBL1, SHBG, SCAI, RPSA, SUN1, ADAM2, DKKL1, EPOR, NPNT, ABCB4, STRN4, TMEM44, PI4KA, LACTB2, HELT, ZNF365, FERMT2, HNF1A, DHX16, ADRA1D, H2BW2,
CCDC158, CORT, TTK, MYO1E, SLU7, CREBBP, RAB6B, CSRNP3, CCDC18, CACNB4, MRPS17, COL4A5, ATP9B, SULF2, SERPINI1, TOX, ABO, HEPACAM2, CTLA4, FSHR, KLHDC3, FBXW7, PTPN14, INTS12, GCFC2,
NYAP2, SMIM19, SLC28A1, SYNGR1, C17orf75, GNL2, MLLT3, ANPEP, KANSL1L, CIB3, SLC34A2, ANTXR1, CXCL2, NLRP3, KCNQ5, LAMC2, EMC2, PIGC, SNX25, TP53I13, ARFGAP2, TCEANC, HSD11B1, FANCC, RMDN1,
ELL2, TM9SF1, NFIX, GARNL3, DNAAF3, PEX16, TOPORS, RNF144A, FANCI, ARRDC5, REC114, AGRP, ADGB, TRIM31, PCNX2, HNRNPU, MAN2A1, DHX35, DNAJC4, ZMIZ2, FRY, CD48, ABCB6, KCNN4, MED14,
LSR, ROCK2, KLRG1, ZBTB42, NFE2L1, DCSTAMP, CTDP1, RBPMS, C20orf173, DAPK3, DDX56, SIM1, MRPS24, PUS7L, ZC4H2, SNX13, PCDHA6, COQ9, NDST3, OSBPL1A, ZNF260, CENPK, PNLIPRP2, CCDC43, HIP1R,
NAT2, PRAP1, LDB2, TAF12, SLC11A1, C14orf93, LRP1, GSK3B, CDC25B, VTI1A, PPID, ADRA1A, TBC1D30, NUDT16L1, TCTN2, FCN1, CPOX, SEC14L3, PM20D2, SPRED3, WDHD1, PSME4, TNFRSF11A, DUSP3, NUDT19,
RB1, HSPBP1, OSBPL2, JAG1, NCKAP1, PHF7, NACC1, C1orf50, ZNRF4, HSPBAP1, EIF1AY, FAM3B, GZMA, MAPK10, DSCC1, GRAMD2A, RFX2, PPP1R27, ZNF467, SPMIP5, PLEKHS1, ROS1, PPY, DCLRE1C, UBE2D1,
MINPP1, INA, RAB11FIP4, BCL11A, PCDHA1, ACY3, WIPF2, PSMC3IP, SS18L2, NLRP2, PKNOX2, CCDC28A, MEX3C, KIAA0232, POLR2F, MALL, TMEM74, SRPK2, PCDH9, TRPM6, GFOD1, ASCL2, WNT10A, GPR33, GAB2,
GNL3, MTA2, FXYD7, ZNF628, FARP1, PIM3, LOC102723903, FOXF2, ARNT, YEATS4, FIRRM, PGAP3, NCBP2, TRIAP1, WEE1, ANGPT4, PPIG, NEURL2, DDX46, RTN4IP1, KRTAP15-1, OR10C1, HEATR3, RFX6, RGS13,
ARAP2, TBL1XR1, C4orf17, TIMMDC1, ZDHHC23, NTRK3, DKK3, BTBD8, ACYP1, CCDC124, RDM1, ZNF341, MRPL48, FMN1, ZNF518A, KAT14, LRRC38, CXorf65, GPCPD1, DCPS, CIAO2A, COL6A6, GDPD4, NUAK1, MST1R,
MIA2, CARNMT1, MAF1, CATSPERD, PAPOLB, MSS51, C18orf32, ZBTB16, AQP2, HAPSTR1, OR2AG1, IL6, TMEM39A, ANGPTL1, ANG, AGTPBP1, ZFPM2, GALNT9, OTOP1, DPH1, PDZRN3, FKTN, ZNF593, CEMIP, PACSIN3,
FH, SERPINF2, BET1L, SSNA1, DCTN4, SLC13A3, VPS13A, CDCA3, LRRC8B, MIA3, SMARCA4, HSCB, CKAP5, SRARP, MXD1, CIP2A, HIVEP1, TEKT5, GIPC2, KCNH7, EIF4E, PDLIM1, NAA50, KREMEN2, ANXA1,
TRMT9B, SEPTIN9, TMEM126A, PLA2G2D, POLR2H, PPP1R3F, VAMP5, DUOX1, GTPBP3, ZNF354C, GPR132, HNRNPL, THADA, SLC61A1, AURKB, GML, PIGL, CENPO, RHOC, SPATA2, CYFIP2, PRCP, TRAK2, POLR2G, DCAF6,
ZFTA, SLC6A19, ZNF790, CHRD, MLYCD, RPAP3, CDC26, RCN3, ARAP1, YBX3, SFXN3, ZNF250, B3GALNT2, CNGA1, UBE2D3, FAM117B, DENND5B, IER5L, EIF5B, TMC2, MYO1H, PCDHGB3, MAN1C1, SGTB, MYORG,
FAM227A, RAPGEF5, RNF141, CIB1, TBC1D5, WDCP, NR4A1, DUSP7, ZNF551, CHAC1, ZNF286A, TTLL10, NDFIP2, LRRC71, FRAT2, UBA2, BRSK1, NLGN1, TTC19, RAD50, JCAD, LAS1L, SLC26A4, HSPH1, CIB4,
ASAP1, CCBE1, TRAPPC11, CABP5, GP1BA, C1orf52, BHLHE40, ELP1, BTBD10, SNRNP48, IFRD1, FGFR1OP2, DDX3X, NMU, TMEM127, CACNA2D3, LMO4, PADI1, EDC4, OSM, FAM234B, EMP2, MLIP, TBC1D2B, IFT70B,
UNC5A, TMEM236, TFAM, SNX2, WDR62, PLCB1, MEI4, COX14, FIGNL1

Low expression (604):
AIF1, PEAR1, CD22, CEP68, ZNF384, HORMAD1, NUP37, CARD11, TSPEAR, ARHGAP24, CCDC146, KCNRG, IL33R, TMEM101, RAD9B, ASB2, HSD3B1, TMEM120B, ARHGAP22, CPA6, TMC1, TRIM42, PFAS, ACE2, C12orf56,
ISLR2, TTC29, IRGM, HTR7, NBR1, ZNF202, TEKT3, SLC2A9, IRF6, RBM19, LOC730159, LY75, MUC20, PDIA2, TSPO, KCNJ14, APOC2, DUT, SYNDIG1L, ARHGAP30, POU2AF2, AGPAT3, ODAPH, RENBP, HSPA13,
NXPE2, ZNF267, CRISP2, PAOX, LRRIQ3, SCGB3A2, OR2T6, ZFAND5, ZBBX, CIDEC, MUC13, HPCAL1, A1CF, SLC13A1, RAG1, GPX6, SERPINB13, WFDC2, YBEY, SLC41A3, IL1A, TUBGCP4, LRRN4CL, FGL2, PHOSPHO2,
HCRTR2, PDS5B, CCS, TAP1, LSM12, TEKT1, SVOPL, GMIP, HECA, MAGEL2, SNX5, BMP2, WNT4, TNFAIP8, LDHD, CREM, RCBTB2, CFL2, TYMS, PCTP, KCTD19, WRN, CA9, LGALS8, BTLA,
NR2F2, ABRACL, SLC11A2, LRRC18, CCDC85A, FOXO1, SLC12A7, UGT1A3, RNASE4, PCDHA7, LCP1, ACSM5, TPGS2, ARID1A, TRIM55, CYP7A1, TMEM9, TAF6L, CSN3, PBX3, KIFC1, RORC, DUSP13B, TSSK2, RBL1,
NAT1, INO80C, C2orf68, MALSU1, TM7SF2, CD8B, KLHL1, DQX1, SOS2, KRT39, LRP5, MARVELD2, CCRL2, MMS22L, FIMP1, PEX7, UGT1A4, SPATA18, VN1R4, NMUR1, EIF2AK4, SLC45A3, SAXO1, EGFL6, ABCA9,
TMC6, FNDC11, UFL1, VARS2, SHC4, CD4, VAC14, RTL8B, RPS13, LIG1, ALDH16A1, LHFPL1, FAAP100, ERCC8, UPP2, ERICH6, EPS15L1, MAD2L1, EAF2, GTF2H2, C3, TRIM24, SEPTIN14, CARD9, PKP1,
ING4, FOXR1, SF3A1, METAP1D, FAM178B, PRR15, DSC2, VIPR2, ABCG2, LRCH1, ZBTB39, MYH7, AQP9, AKAP8, DENND10, ORMDL1, TATDN3, GABRQ, CCNA2, ZDHHC12, FOXD3, ID4, ADAMTS5, VCP, GLYAT,
ESR1, H2BC10, SLCO5A1, SPMIP9, CDK5, FBXL4, ATM, LGALS4, CHIC2, CNNM3, LGALS9B, SLC2A10, BCL7C, CXCR5, CISD3, GLB1L2, STRA6, CPN1, CHDH, DIS3L, ALDOB, OR4C45, BAMBI, ADGRG2, FETUB,
QPCT, SPATA21, KMT2B, CATSPERB, PDSS2, CEP57L1, GREB1, KDELR2, DHX34, ZNF654, TPO, NGB, NKAIN2, TEX12, REM1, ITGB3BP, SLC10A2, TRIOBP, SMARCD3, CEACAM20, ASCC3, RAPSN, DTX3, BARD1, SHROOM1,
LIME1, PTDSS2, NSUN5, F2RL2, S100A5, LAPTM5, C1QTNF6, DMBX1, SYTL3, ZNF583, CD300LF, N4BP2, SLC31A1, HAP1, PAN2, BCL9L, ESRP2, BAHCC1, SPATA16, LDLRAP1, ZBP1, PLEKHF1, NR5A1, MAGEE2, MYO1F,
PAX8, DYTN, NELFB, CCDC181, GFY, KLHL10, RPL35A, GPR82, TMPRSS15, GPC3, CHAD, C1QL4, FOXI1, MSN, TMEM107, TFEC, DNAJC16, DHRS7, LAT, ELAPOR2, PDCL, POC5, E2F4, EPS8L3, CIDEB,
MEFV, TEK, TRIP13, TRH, MRPS5, RFTN1, CA3, TP53INP1, GABRG1, SNX22, LHX4, SPON2, MORC2, PCSK1N, MDH1B, USP53, CD300LB, SPINK5, PAK2, NRL, ACSF3, ZNF786, CLDN18, ZMAT5, PCDH17,
IKZF1, CMTM7, GUCA2A, C3orf38, TSTD1, ITIH2, CDO1, NOD2, CDC16, TRIB3, CDH16, CAPZA3, AVP, CANT1, RANBP10, WDSUB1, NCAPG, HMMR, MAP2K3, FLT3LG, PELI3, RAB7B, SRPX, AHRR, CFAP126,
ANKRD16, INIP, SLFNL1, INVS, ZZZ3, ERH, PBRM1, PLXNB2, ATP5MC1, C1orf162, PRKD1, PTPRM, SAP18, TFB1M, CARNS1, TNK1, TSSK3, ABHD5, VWA3A, WIF1, ZMPSTE24, UGT1A1, ADGRF3, RADIL, TFF3,
TSPAN4, PROX2, B3GNT8, EIF4EBP2, TEX10, MEGF11, RASSF7, UCN3, AGA, TEX46, NEK4, GDPD2, CLPTM1, AKTIP, HEXD, DHCR7, SLC22A14, USB1, RSRC1, CDC20, MCOLN3, C21orf91, HSD17B13, OR8H1, CHUK,
WDR18, SLC37A1, DCAF17, THOC3, ADCY4, FGF20, SH3BP5L, ZNF780A, ATP1B4, GNPNAT1, AP1M1, TEX35, CDC42EP5, UNC45B, TRPC7, PIBF1, RAD54B, COL4A2, MKRN1, FRZB, TRIM25, GPR151, MEIG1, PCF11, HAO1,
LY86, MPLKIP, NEGR1, ZNF454, MAGEH1, KISS1R, KARS1, UPK3BL1, OR51F2, GALR2, PAPSS2, SERPINE1, ENTPD8, DPY19L4, IPO4, EHD4, CFAP95, ITPRIPL1, P4HA2, MRE11, FAM149B1, SPEM1, BRCA1, SARNP, TNNT2,
TBC1D4, BCL2L12, DPF3, TRIM36, MCEE, SLC39A9, APOA4, TPP1, SHCBP1, NUDT21, PTPN21, SCG5, OTX1, UTP6, WDR44, TICAM1, CCL4, MRGPRD, MS4A6A, ACKR5, IL17RB, PLCD4, OR10A2, TNC, SACK1B,
TMEM247, CYTIP, IL24, CREB3L4, COX6B2, ASB4, GOLGA4, CCDC171, IRF1, GPX5, METTL24, RBAK, WNT11, CNN1, TMIE, TAL2, GABRR2, PPFIBP1, JAML, GEN1, NELFE, TMEM140, KCNA5, CDC34, GPHN,
CMTM3, ZCCHC8, ARHGAP28, TMEM207, TPPP2, ARMH3, HIPK4, ZNF449, PTGR2, CDRT4, FBXO16, PDE6B, CPVL, MATN1, ACOT8, BAZ2B, ADAMTS16, GPRC5A, CALB2, MYBBP1A, HTR1B, TMEM219, BACE2, WDR11, BRPF3,
MYH11, NGFR, AP3S1, LRRIQ1, MYOM2, PLCH1, ZNF773, BNC1, BFSP1, NIPAL4, WDR6, CD5, RXFP3, RPL23, SLC29A1, ARHGAP45, NHLH1, MS4A3, IZUMO3, AMY2B, ANXA9, NXPH4, CCR10, JKAMP, CARF,
MMP3, OSGIN1, CAMSAP1, IL21, CCNO, CIMAP2, EPHX3, QTRT1, F7, ASF1B, DBH, MMRN2, GPAT2, GK2, SOX11, PAX7, ADISSP, VKORC1L1, UPK1B, PHOX2B, DSG1, RNPC3, WNT7B, FZD9, C1orf146,
PLAAT3, HIGD1C, BST1, SLC7A6OS, GPR45, NICN1, AQP7, CSK, LRPAP1, TMEM87A, SELE, NUP133, PDE6D, C19orf67, GCGR, MRGPRE, LLPH, CRB2, RRP36, ZBED5, CHST9, ARMH4, FAM241B, SEC16B, RRM1,
DSE, UBE2L6, SH3TC2, ZNF394
